Organism: Homo sapiens
Source: GenCC gene-disease validity submissions

Genes (1):
- ZBTB42 (zinc finger and BTB domain containing 42): limited (autosomal recessive, Labcorp Genetics (formerly Invitae)) PMID:25055871; moderate (autosomal recessive, PanelApp Australia) PMID:25055871

Disease: lethal congenital contracture syndrome 6
Identifier: MONDO:0014549
